Organism: Homo sapiens
Source: Harmonizome dataset DisGeNET Gene-Phenotype Associations
Set type: phenotype
Association: gene-phenotype associations curated from genetic association studies
Measurement: genetic association by data aggregation from genome-wide association and other genetic association studies

Genes (106):
- AKT1 (AKT serine/threonine kinase 1)
- ATR (ATR checkpoint kinase)
- BCR (BCR activator of RhoGEF and GTPase)
- BRCA1 (BRCA1 DNA repair associated)
- BRCA2 (BRCA2 DNA repair associated)
- BRIP1 (BRCA1 interacting DNA helicase 1)
- C12orf57 (chromosome 12 open reading frame 57)
- CHD7 (chromodomain helicase DNA binding protein 7)
- CHN1 (chimerin 1)
- CHRNG (cholinergic receptor nicotinic gamma subunit)
- CHST14 (carbohydrate sulfotransferase 14)
- COL1A1 (collagen type I alpha 1 chain)
- COL25A1 (collagen type XXV alpha 1 chain)
- CRKL (CRK like proto-oncogene, adaptor protein)
- DACT1 (dishevelled binding antagonist of beta catenin 1)
- ECEL1 (endothelin converting enzyme like 1)
- EDN1 (endothelin 1)
- EDNRA (endothelin receptor type A)
- EFNB1 (ephrin B1)
- ELMO2 (engulfment and cell motility 2)
- ELOVL4 (ELOVL fatty acid elongase 4)
- ERCC4 (ERCC excision repair 4, endonuclease catalytic subunit)
- ERF (ETS2 repressor factor)
- ERGIC1 (endoplasmic reticulum-golgi intermediate compartment 1)
- EXOC6B (exocyst complex component 6B)
- EYA1 (EYA transcriptional coactivator and phosphatase 1)
- FANCA (FA complementation group A)
- FANCB (FA complementation group B)
- FANCC (FA complementation group C)
- FANCD2 (FA complementation group D2)
- FANCE (FA complementation group E)
- FANCF (FA complementation group F)
- FANCG (FA complementation group G)
- FANCI (FA complementation group I)
- FANCL (FA complementation group L)
- FANCM (FA complementation group M)
- FBN1 (fibrillin 1)
- FGF9 (fibroblast growth factor 9)
- FGFR2 (fibroblast growth factor receptor 2)
- FGFR3 (fibroblast growth factor receptor 3)
- FLG (filaggrin)
- FLI1 (Fli-1 proto-oncogene, ETS transcription factor)
- FLNA (filamin A)
- FLNC (filamin C)
- GDF3 (growth differentiation factor 3)
- GDF5 (growth differentiation factor 5)
- GDF6 (growth differentiation factor 6)
- GNAI3 (G protein subunit alpha i3)
- GNAS (GNAS complex locus)
- HRAS (HRas proto-oncogene, GTPase)
- IGF2 (insulin like growth factor 2)
- KCNJ2 (potassium inwardly rectifying channel subfamily J member 2)
- KMT2A (lysine methyltransferase 2A)
- KRAS (KRas proto-oncogene, GTPase)
- LRP4 (LDL receptor related protein 4)
- MACF1 (microtubule actin crosslinking factor 1)
- MAD2L2 (mitotic arrest deficient 2 like 2)
- MAFB (MAF bZIP transcription factor B)
- MAPK1 (mitogen-activated protein kinase 1)
- MEOX1 (mesenchyme homeobox 1)
- MYCN (MYCN proto-oncogene, bHLH transcription factor)
- MYH3 (myosin heavy chain 3)
- MYH8 (myosin heavy chain 8)
- NBAS (NBAS subunit of NRZ tethering complex)
- NFIX (nuclear factor I X)
- NOG (noggin)
- NRAS (NRAS proto-oncogene, GTPase)
- NTRK2 (neurotrophic receptor tyrosine kinase 2)
- OFD1 (OFD1 centriole and centriolar satellite protein)
- PALB2 (partner and localizer of BRCA2)
- PAX1 (paired box 1)
- PEX6 (peroxisomal biogenesis factor 6)
- PIEZO2 (piezo type mechanosensitive ion channel component 2)
- PIK3CA (phosphatidylinositol-4,5-bisphosphate 3-kinase catalytic subunit alpha)
- PLCB4 (phospholipase C beta 4)
- PORCN (porcupine O-acyltransferase)
- PPP2R1A (protein phosphatase 2 scaffold subunit Aalpha)
- PTEN (phosphatase and tensin homolog)
- RAD51 (RAD51 recombinase)
- RAD51C (RAD51 paralog C)
- RFWD3 (ring finger and WD repeat domain 3)
- SALL1 (spalt like transcription factor 1)
- SALL4 (spalt like transcription factor 4)
- SATB2 (SATB homeobox 2)
- SEMA3E (semaphorin 3E)
- SEPTIN9 (septin 9)
- SET (SET nuclear proto-oncogene)
- SIN3A (SIN3 transcription regulator family member A)
- SIX1 (SIX homeobox 1)
- SLC12A6 (solute carrier family 12 member 6)
- SLX4 (SLX4 structure-specific endonuclease subunit)
- SMC1A (structural maintenance of chromosomes 1A)
- SMO (smoothened, frizzled class receptor)
- SMS (spermine synthase)
- SON (SON DNA and RNA binding protein)
- SOX5 (SRY-box transcription factor 5)
- SP7 (Sp7 transcription factor)
- TCF12 (transcription factor 12)
- TRIO (trio Rho guanine nucleotide exchange factor)
- TWIST1 (twist family bHLH transcription factor 1)
- UBE2T (ubiquitin conjugating enzyme E2 T)
- USP9X (ubiquitin specific peptidase 9 X-linked)
- XRCC2 (X-ray repair cross complementing 2)
- YY1 (YY1 transcription factor)
- ZIC1 (Zic family zinc finger 1)
- ZIC3 (Zic family zinc finger 3)

Set: Facial Asymmetry
An abnormal difference between the left and right sides of the face. (Human Phenotype Ontology, HP_0000324)
Link: https://www.disgenet.org/browser/0/1/0/C1306710
